Organism: Arabidopsis thaliana
Source: miEAA, miRBase Seed family mature

microRNAs (1):
- ath-miR169g-3p

microRNA set: CCGGCAA
